microRNA set: Lsm14a
Species: Mus musculus
Database: miEAA, miRTarBase mature

microRNAs (1):
- mmu-miR-451a
